MAGEA11 (Homo sapiens): relations recorded in curated interaction databases

MAGEA11 interacts with ACMSD (IntAct/BioGRID/HPRD) [PMID 16189514, 25416956, 26871637]; ACSM2B (IntAct/BioGRID) [PMID 32296183]; ACTN1 (IntAct/BioGRID/HPRD) [PMID 16189514]; AKR1C3 (IntAct/BioGRID/HPRD) [PMID 16189514]; ALDH5A1 (IntAct/BioGRID) [PMID 24722188]; AR (BioGRID) [PMID 15684378, 18212060, 19372581, 19828458, 21730049, 23172223 and 1 more]; ARHGAP29 (IntAct/BioGRID/HPRD) [PMID 16189514]; B2M (IntAct) [PMID 20064372]; BCL2L11 (IntAct/BioGRID) [PMID 25416956]; BET1 (HPRD) [PMID 16189514]; BEX2 (IntAct/BioGRID/HPRD) [PMID 16189514, 25416956]; BIRC2 (IntAct/BioGRID/HPRD) [PMID 16189514]; BIRC3 (HPRD) [PMID 16189514]; BRD1 (IntAct/BioGRID) [PMID 32296183]; C18orf54 (IntAct/BioGRID) [PMID 16189514, 25416956, 32296183]; C22orf39 (IntAct/BioGRID) [PMID 32296183]; CASP7 (IntAct/BioGRID) [PMID 32296183]; CAVIN3 (IntAct/BioGRID) [PMID 32296183]; CCDC106 (IntAct/BioGRID) [PMID 32296183]; CCDC14 (IntAct/BioGRID/HPRD) [PMID 16189514, 25416956, 29892012, 32296183]; CCDC146 (IntAct/BioGRID) [PMID 25416956, 32296183]; CCDC185 (IntAct/BioGRID/HPRD) [PMID 16189514]; CCDC27 (IntAct/BioGRID) [PMID 32296183]; CCNA2 (BioGRID) [PMID 27720894]; CDC20B (IntAct/BioGRID) [PMID 25416956].
MAGEA11 interacts with CDKN2B (IntAct/BioGRID/HPRD) [PMID 16189514, 32296183]; CEP76 (IntAct/BioGRID/HPRD) [PMID 16189514]; CLP1 (BioGRID) [PMID 31980388]; CLUAP1 (IntAct/BioGRID) [PMID 16189514, 25416956, 32296183]; CORO1A (IntAct/BioGRID) [PMID 32296183]; COX7A2L (IntAct/BioGRID/HPRD) [PMID 16189514]; CSNK2A1 (IntAct/BioGRID) [PMID 25416956]; CTTNBP2 (IntAct/BioGRID) [PMID 32296183]; DLGAP1 (BioGRID) [PMID 32296183]; DNAJC10 (IntAct/BioGRID/HPRD) [PMID 16189514, 25416956]; DOCK10 (IntAct/BioGRID) [PMID 25416956, 32296183]; E2F1 (BioGRID) [PMID 23853093, 27720894]; EGFR (BioGRID) [PMID 28065597]; EGLN1 (BioGRID) [PMID 19147576]; EGLN2 (BioGRID) [PMID 19147576]; EGLN3 (BioGRID) [PMID 19147576]; ENOX2 (IntAct/BioGRID/HPRD) [PMID 16189514, 25416956, 32296183]; EP300 (BioGRID) [PMID 20448036]; EWSR1 (IntAct/BioGRID/HPRD) [PMID 16189514]; FAM156A (IntAct/BioGRID/HPRD) [PMID 16189514]; FAM156B (IntAct/BioGRID/HPRD) [PMID 16189514]; FAM161A (IntAct/BioGRID) [PMID 32296183]; FAM9B (BioGRID) [PMID 25416956]; FBXO46 (BioGRID) [PMID 32296183]; FKBP5 (BioGRID) [PMID 22891251].
MAGEA11 interacts with GADD45GIP1 (IntAct/BioGRID) [PMID 32296183]; GCSH (IntAct/BioGRID) [PMID 32296183]; GNPDA1 (IntAct/BioGRID) [PMID 25416956]; HDAC6 (HPRD) [PMID 16189514]; HOXB5 (IntAct/BioGRID) [PMID 25416956, 32296183]; HUWE1 (BioGRID) [PMID 31980388, 33004795]; IFI44 (IntAct/BioGRID) [PMID 32296183]; IL11 (IntAct/BioGRID/HPRD) [PMID 16189514, 25416956, 32296183]; IL6ST (IntAct/BioGRID) [PMID 25416956, 32296183]; ILF3 (BioGRID/HPRD) [PMID 16189514]; JADE3 (IntAct/BioGRID) [PMID 25416956, 32296183, 32814053]; KIAA0408 (IntAct/BioGRID/HPRD) [PMID 16189514]; LMBR1L (BioGRID) [PMID 26871637]; LNX1 (IntAct/BioGRID/HPRD) [PMID 16189514]; MAGEA6 (BioGRID) [PMID 28542476]; MAPK3 (BioGRID) [PMID 19828458]; MCRS1 (IntAct/BioGRID/HPRD) [PMID 16189514]; MED28 (IntAct/BioGRID/HPRD) [PMID 16189514]; MEOX1 (BioGRID) [PMID 25416956]; MGME1 (IntAct/BioGRID/HPRD) [PMID 16189514]; MLF1 (IntAct/BioGRID/HPRD) [PMID 16189514, 26871637, 31515488]; MTA1 (IntAct/BioGRID) [PMID 25416956]; MXD3 (IntAct/BioGRID/HPRD) [PMID 16189514]; MYOZ1 (IntAct/BioGRID/HPRD) [PMID 16189514]; NCOA2 (BioGRID) [PMID 19828458, 20448036].
MAGEA11 interacts with NDEL1 (IntAct/BioGRID/HPRD) [PMID 16189514]; NDUFAF1 (IntAct/BioGRID/HPRD) [PMID 16189514]; NDUFB9 (IntAct/BioGRID/HPRD) [PMID 16189514, 25416956, 32296183]; NIF3L1 (IntAct/BioGRID) [PMID 16189514]; NOL4 (IntAct/BioGRID/HPRD) [PMID 16189514, 32296183]; NOS3 (IntAct/BioGRID) [PMID 25416956]; NR3C1 (BioGRID) [PMID 21730049]; NSUN4 (IntAct/BioGRID/HPRD) [PMID 16189514]; NTAQ1 (IntAct/BioGRID) [PMID 25416956, 32296183]; OTUB2 (IntAct/BioGRID/HPRD) [PMID 16189514]; PCBD2 (IntAct/BioGRID) [PMID 25416956, 32296183]; PCF11 (BioGRID) [PMID 31980388, 33004795]; PDE4B (IntAct/BioGRID) [PMID 24722188]; PGR (BioGRID) [PMID 21730049, 22891251]; PGRMC2 (HPRD) [PMID 16189514]; PHYH (IntAct/BioGRID/HPRD) [PMID 16189514, 32296183]; PIK3IP1 (IntAct/BioGRID) [PMID 32296183]; PIN4 (IntAct/BioGRID) [PMID 25416956, 32296183]; PLCXD3 (IntAct/BioGRID) [PMID 32296183]; PNKD (IntAct/BioGRID/HPRD) [PMID 16189514, 25416956, 25910212, 31515488]; PNKP (IntAct/BioGRID/HPRD) [PMID 16189514]; POLR1D (IntAct/BioGRID/HPRD) [PMID 16189514]; POLR2A (BioGRID) [PMID 31980388]; POLR2B (BioGRID) [PMID 31980388]; PPIF (IntAct/BioGRID) [PMID 32296183].
MAGEA11 interacts with PPM1K (IntAct/BioGRID) [PMID 32296183]; PRDX3 (IntAct/BioGRID/HPRD) [PMID 16189514]; PRKAA1 (BioGRID) [PMID 33004795]; PRKRIP1 (IntAct/BioGRID/HPRD) [PMID 16189514]; PSMF1 (BioGRID/HPRD) [PMID 16189514]; RADIL (IntAct/BioGRID/HPRD) [PMID 16189514, 25416956]; RANBP10 (IntAct/BioGRID) [PMID 32296183]; RB1 (BioGRID) [PMID 23853093]; RBL1 (BioGRID) [PMID 23853093]; RBM23 (IntAct/BioGRID) [PMID 25416956]; REX1BD (IntAct/BioGRID) [PMID 32296183]; SGTA (BioGRID) [PMID 32296183]; SGTB (BioGRID) [PMID 32296183]; SH2D4A (IntAct/BioGRID/HPRD) [PMID 16189514]; SKP1 (BioGRID) [PMID 19828458]; SKP2 (BioGRID) [PMID 27720894]; SNX20 (IntAct/BioGRID/HPRD) [PMID 16189514, 25416956, 32296183]; SNX7 (IntAct/BioGRID/HPRD) [PMID 16189514]; SPMIP9 (IntAct/BioGRID/HPRD) [PMID 16189514]; STAR (IntAct/BioGRID) [PMID 25416956, 25910212, 26871637, 32296183]; SUCLA2 (IntAct/BioGRID) [PMID 32296183]; SUOX (IntAct/BioGRID) [PMID 32296183]; SUV39H2 (BioGRID) [PMID 28042025]; TCEA2 (IntAct/BioGRID/HPRD) [PMID 16189514, 32296183]; TCEANC (BioGRID) [PMID 16189514].
MAGEA11 interacts with TCF25 (IntAct/BioGRID/HPRD) [PMID 16189514, 25416956, 31515488, 32296183]; TEKTL1 (IntAct/BioGRID) [PMID 32296183]; THEM5 (IntAct/BioGRID) [PMID 25416956]; TMEM123 (IntAct/BioGRID/HPRD) [PMID 16189514, 25416956, 32296183]; TPM3 (BioGRID) [PMID 25416956]; TRIM27 (IntAct/BioGRID/HPRD) [PMID 16189514]; TRIM28 (BioGRID) [PMID 33004795]; TRIM51 (IntAct/BioGRID) [PMID 16189514]; TRMT1 (IntAct/BioGRID/HPRD) [PMID 16189514, 21516116, 25416956, 32296183]; TUSC2 (HPRD) [PMID 16189514]; TXN2 (IntAct/BioGRID) [PMID 25416956]; UBE2D4 (IntAct/BioGRID/HPRD) [PMID 16189514]; UBE3D (IntAct/BioGRID) [PMID 32296183]; USP20 (IntAct/BioGRID) [PMID 25416956]; UTP25 (IntAct/BioGRID/HPRD) [PMID 16189514, 25416956]; VTA1 (IntAct/BioGRID/HPRD) [PMID 16189514]; WTAP (IntAct/BioGRID/HPRD) [PMID 16189514, 32296183]; ZBTB16 (IntAct/BioGRID/HPRD) [PMID 16189514]; ZCCHC12 (IntAct/BioGRID) [PMID 25416956, 25910212]; ZNF655 (IntAct/BioGRID/HPRD) [PMID 16189514]; ZSWIM2 (IntAct/BioGRID/HPRD) [PMID 16189514].